# endocannabinoid signaling pathway

Organism: Homo sapiens
Source: Harmonizome dataset GO Biological Process Annotations 2015
Set type: biological process

The series of molecular signals generated as a consequence of an endocannabinoid binding to a cell surface receptor. The pathway proceeds with the receptor transmitting the signal to a heterotrimeric G-protein complex and ends with regulation of a downstream cellular process, e.g. transcription. Endocannabinoids are small molecules derived from arachidonic acid, anandamide (arachidonoylethanolamide) and 2-arachidonoylglycerol. (Gene Ontology, GO_0071926)

Genes (1):
- DAGLA (diacylglycerol lipase alpha)

Link: http://amigo.geneontology.org/amigo/term/GO:0071926
